Organism: Sus scrofa
Source: Gene Ontology annotations
Aspect: cellular component
Evidence codes: IBA biological aspect of ancestor; IEA electronic annotation

Genes annotated directly (2):
- PAN2 (poly(A) specific ribonuclease subunit PAN2): part of, IEA; IBA
- PAN3 (poly(A) specific ribonuclease subunit PAN3): part of, IEA; IBA

GO term: PAN complex
A complex that possesses poly(A)-specific ribonuclease activity; catalyzes the message-specific shortening of mRNA poly(A) tails. Contains at least two subunits, known as Pan2p and Pan3p in Saccharomyces.
Identifier: GO:0031251
Synonyms: poly(A) nuclease complex
Parent terms: is a exoribonuclease complex; part of cytoplasm
